Organism: Homo sapiens
Source: Enrichr library Virus-Host PPI P-HIPSTer 2020
Set type: human proteins that interact, or are predicted to interact, with a virus or viral protein
Resource: http://phipster.org/

Genes (39):
- SRC (SRC proto-oncogene, non-receptor tyrosine kinase)
- YWHAQ (tyrosine 3-monooxygenase/tryptophan 5-monooxygenase activation protein theta)
- ATM (ATM serine/threonine kinase)
- RAD23B (RAD23 nucleotide excision repair protein B)
- TARS1 (threonyl-tRNA synthetase 1)
- APP (amyloid beta precursor protein)
- DUT (deoxyuridine triphosphatase)
- YWHAB (tyrosine 3-monooxygenase/tryptophan 5-monooxygenase activation protein beta)
- YWHAZ (tyrosine 3-monooxygenase/tryptophan 5-monooxygenase activation protein zeta)
- YWHAH (tyrosine 3-monooxygenase/tryptophan 5-monooxygenase activation protein eta)
- ARHGEF4 (Rho guanine nucleotide exchange factor 4)
- ELAVL1 (ELAV like RNA binding protein 1)
- ERVK-9 (endogenous retrovirus group K member 9)
- GSK3B (glycogen synthase kinase 3 beta)
- B2M (beta-2-microglobulin)
- SUMO2 (small ubiquitin like modifier 2)
- SFN (stratifin)
- UBE2D1 (ubiquitin conjugating enzyme E2 D1)
- YWHAG (tyrosine 3-monooxygenase/tryptophan 5-monooxygenase activation protein gamma)
- CDK2 (cyclin dependent kinase 2)
- TTN (titin)
- EGFR (epidermal growth factor receptor)
- UBE2J1 (ubiquitin conjugating enzyme E2 J1)
- STAT1 (signal transducer and activator of transcription 1)
- UBD (ubiquitin like modifier D)
- EP300 (EP300 lysine acetyltransferase)
- PFAS (phosphoribosylformylglycinamidine synthase)
- UBC (ubiquitin C)
- FN1 (fibronectin 1)
- VCAM1 (vascular cell adhesion molecule 1)
- ESR1 (estrogen receptor 1)
- CSNK2A1 (casein kinase 2 alpha 1)
- TRIB3 (tribbles pseudokinase 3)
- CD8A (CD8 subunit alpha)
- STAT3 (signal transducer and activator of transcription 3)
- HSPA5 (heat shock protein family A (Hsp70) member 5)
- YWHAE (tyrosine 3-monooxygenase/tryptophan 5-monooxygenase activation protein epsilon)
- GRB2 (growth factor receptor bound protein 2)
- EZR (ezrin)

Gene list: Human adenovirus 19 ORF1 (gene: E4)
